partial central choroid dystrophy
Homo sapiens, Alliance of Genome Resources disease annotations

Identifier: DOID:9822
Synonyms: central areolar choroidal dystrophy; central areolar choroid dystrophy; partial central choroidal dystrophy
Parent terms: is a hereditary choroidal atrophy
Evidence codes: IEA electronic annotation

Associated genes (1):
- PRPH2 (peripherin 2): implicated via orthology, IEA based on Prph2 (Mmu)
